# mmu-miR-3099-3p

Organism: Mus musculus
Source: Enrichr library miRTarBase 2017
Set type: experimentally supported targets of a microRNA
Resource: http://mirtarbase.mbc.nctu.edu.tw/

Genes (14):
- Aida (axin interactor, dorsalization associated)
- Anapc16 (anaphase promoting complex subunit 16)
- Ca5b (carbonic anhydrase 5B)
- Ca9 (carbonic anhydrase 9)
- Ciapin1 (cytokine induced apoptosis inhibitor 1)
- Dynll1 (dynein light chain LC8-type 1)
- Hccs (holocytochrome c synthetase)
- Helq (helicase, POLQ-like)
- Il17rd (interleukin 17 receptor D)
- Ldlrad2 (low density lipoprotein receptor class A domain containing 2)
- Madd (MAP-kinase activating death domain)
- Mtcl2 (microtubule crosslinking factor 2)
- Pdpk1 (3-phosphoinositide dependent protein kinase 1)
- Psmd9 (proteasome (prosome, macropain) 26S subunit, non-ATPase, 9)
